GO0003198 epithelial to mesenchymal transition involved in endocardial cushion formation
Mus musculus, miEAA, miRWalk GO mature

microRNAs (9):
mmu-miR-451a mmu-miR-30b-5p mmu-miR-30a-5p mmu-miR-146a-5p mmu-miR-125b-5p mmu-miR-34a-5p mmu-miR-30c-5p mmu-miR-30e-5p mmu-miR-30d-5p
